# Focal adhesion

Organism: Rattus norvegicus
Source: miEAA, KEGG mature

microRNAs (33):
- rno-miR-150-5p
- rno-miR-378a-3p
- rno-miR-21-5p
- rno-miR-132-3p
- rno-miR-29a-3p
- rno-miR-212-3p
- rno-miR-206-3p
- rno-miR-26b-5p
- rno-miR-141-3p
- rno-miR-15b-5p
- rno-miR-351-5p
- rno-miR-29c-3p
- rno-miR-322-5p
- rno-miR-34a-3p
- rno-miR-203a-3p
- rno-miR-124-3p
- rno-miR-29b-3p
- rno-miR-34a-5p
- rno-miR-320-3p
- rno-miR-133a-5p
- rno-miR-21-3p
- rno-miR-26a-5p
- rno-miR-19b-3p
- rno-miR-30c-1-3p
- rno-miR-200a-3p
- rno-miR-98-5p
- rno-miR-1-3p
- rno-miR-290
- rno-miR-16-5p
- rno-miR-384-5p
- rno-miR-216a-5p
- rno-miR-350
- rno-miR-144-3p
